Organism: Canis lupus familiaris
Source: Gene Ontology annotations
Aspect: biological process
Evidence codes: IBA biological aspect of ancestor; IEA electronic annotation

Genes annotated directly (4):
- MED1 (mediator complex subunit 1): involved in, IEA
- TBC1D32 (TBC1 domain family member 32): involved in, IEA
- CLDN19 (claudin 19): involved in, IBA; IEA
- CLDN3 (claudin 3): involved in, IEA

GO term: retinal pigment epithelium development
The progression of the retinal pigment epithelium over time, from its initial formation to the mature structure. The retinal pigment epithelium is the melanin-containing layer of cells between the retina and the choroid that absorbs scattered and reflected light and removes waste products produced by the photoreceptor cells.
Identifier: GO:0003406
Parent terms: is a epithelium development; part of retina development in camera-type eye
